adepithelial cell of eye-antennal disc
Drosophila melanogaster, Alliance of Genome Resources curated wild-type expression

Any adepithelial cell (FBbt:00003219) that is connected to some eye-antennal disc (FBbt:00001766).

Identifier: FBbt:00003222
Parent terms: is a adepithelial cell

Genes expressed here (2):
- Bsg (Basigin): (wandering third instar larval stage, RNA in situ) PMID:17729283
- Ten-m (Tenascin major): (wandering third instar larval stage, immunohistochemistry) PMID:9142491
